CDS1
Homo sapiens, miEAA, NPInter mature

microRNAs (34):
hsa-miR-124-3p hsa-miR-130a-3p hsa-miR-130b-3p hsa-miR-146a-3p hsa-miR-146b-3p hsa-miR-148b-3p hsa-miR-19a-3p hsa-miR-19b-1-5p hsa-miR-2113 hsa-miR-301a-3p hsa-miR-301b-3p hsa-miR-302a-3p hsa-miR-324-3p hsa-miR-345-5p hsa-miR-4295 hsa-miR-454-3p hsa-miR-455-3p hsa-miR-506-3p hsa-miR-519a-3p hsa-miR-519b-3p hsa-miR-519c-3p hsa-miR-548a-5p hsa-miR-548b-3p hsa-miR-548c-3p hsa-miR-548d-3p
hsa-miR-548h-5p hsa-miR-548i hsa-miR-548j-5p hsa-miR-548n hsa-miR-548w hsa-miR-559 hsa-miR-617 hsa-miR-646 hsa-miR-764
